Organism: Homo sapiens
Source: Harmonizome dataset TargetScan Predicted Nonconserved microRNA Targets
Set type: microRNA
Association: target gene-microRNA associations predicted using nonconserved miRNA seed sequences
Measurement: association by computational motif search

Genes (505):
AKR1C2, CDK18, SLC38A2, MBD3L1, WDR43, CPLANE1, SDHAF1, ERRFI1, ZNF658, RRH, VPS36, ENAM, MUC7, TFDP1, C3orf52, NCAM2, TTC14, RNF125, UBE4A, PGBD1, RPS29, LMBR1, KDM3A, BCLAF1, PRRC1,
KBTBD11, FAM13A, BCCIP, RDH11, CHMP2B, SYCE1, NSL1, SLF2, MAP3K1, SNX18, SEC24A, KLHL40, TANGO2, AP1S3, ISOC1, FAM217B, SNED1, GLOD4, HAVCR1, RNF13, CGNL1, CDO1, CYB5R3, FARP1, ENTPD7,
CAMTA1, RBM11, LAX1, NAP1L1, ITPRIP, TRIP11, ZNF514, XKRX, ZC3HAV1L, ZFYVE16, THY1, RIPOR3, FNDC3A, MPP4, CAMSAP2, TMPRSS3, PTGER4, EPOR, HMG20A, PGAP1, ADGRF2P, NT5DC1, TOR1AIP1, DCAKD, GCC1,
TCHH, POU2F3, WDR59, FUT4, FGFR3, HLCS, PIGL, CFLAR, MATN2, OCSTAMP, GDA, MUS81, MAGOHB, GRM2, GLRX, ADK, CIAO1, SPMIP9, AHSA2P, LILRA5, FLJ45513, FOXO1, C11orf52, ZZEF1, SLIT1,
ZNF93, RHOV, MET, PPARGC1A, GHITM, TRIP13, NSD2, STOM, MS4A2, LIX1, KAZALD1, LPIN1, CTTN, ARHGEF15, EFR3A, CTSB, KANK1, DOCK4, OR7A5, POPDC2, TRIM15, ANKRD26, TRIM33, ZNF829, RNF207,
TEX261, PAPOLG, MRPS2, CHTF18, ZXDA, ZXDB, DGKE, TMEM14C, CDK20, NDUFS1, CD300LF, SMIM21, PTGIR, TMC7, DNAJA4, RNF111, STX3, GID4, FAS, PHOX2B, RNF7, ATP12A, BICD2, MKI67, TMEM14B,
RPA1, TRPV6, KRTAP12-2, MYBPC3, SMIM17, RASA4, PRR14L, CSF1, STIMATE, EXT1, ATP8A2, KRTAP12-1, ESPN, KCTD15, SYNCRIP, COMMD3, RIBC1, SNPH, PIMREG, GCNT1, CEP44, NKAIN3, RGL1, CAPG, ZNF81,
ZNF215, NOL4L, BDP1, GGT6, COLEC11, GART, TELO2, CHST9, NUP62CL, EXTL2, CFAP47, TAB1, PPP2CA, DNER, GRB2, EARS2, VPS37C, SERP1, MYO9B, DNAJC3, CYB561, ITSN1, MRAP, NHLRC1, C16orf90,
ARL14EP, SLC26A10P, CENPB, NMT2, PPM1A, CEP120, RALA, FBXL17, PAQR4, CCDC126, AGPAT3, CYCS, FCRLA, TSLP, ZNF536, GLCE, GTF2A1, CCDC141, DNAJB14, SLX4, MPC2, SHF, HAS3, FAM161B, TMEM132C,
SLC25A19, ZC3H14, DTNA, ADAMDEC1, DPT, MAP3K14, CHM, CTXN3, ARHGEF3, SPIN1, PPP1R3A, MTG2, FAM171B, NSG1, AP2B1, USP6NL, ZNF189, RNF103, SREK1IP1, FBH1, JMY, TET1, ZDHHC24, TAF12, MAGEB6,
RNF169, VIM, RPP38-DT, H2BW2, ANOS1, PRELID3B, BBS7, TOMM70, EIF6, CCR9, ZNF791, ACSL4, NOC3L, RCAN1, RHOF, HAUS3, DGKG, MRGPRX2, LCP1, GPR45, AP1S2, SULF2, TMEM107, NR0B1, CCDC89,
OSGEPL1, ZNF471, CENPE, PDGFA, HPGDS, TTC17, NAP1L5, TIMM10B, ZC2HC1A, WDTC1, ST6GAL1, CANX, ZCCHC14, C6orf47, CRLS1, ZNF273, RASSF10, PRRG1, ACE, PISD, NEMP1, APBA2, POLA1, SACK1D, SLA2,
STARD9, TBCEL, CLDN4, BORCS7, CEBPG, PNPLA3, ANO5, SLC10A7, CYP7A1, TMEM79, HACD4, XPO7, KIFBP, BCAT1, EAF1, ABLIM2, MYLK, PRKAR2B, C6orf89, MED1, SENP7, TP53INP1, BTN2A1, NHERF1, DHX34,
RPTN, HES7, PA2G4, TMEM120B, BRD4, KLHDC8B, SRSF8, COPG2, KIAA1143, OSBPL6, CHORDC1, EREG, SPAM1, PRR29, SSTR1, GALNT1, TRIM56, MYO6, DSG4, WIPF1, PEX13, KDSR, SLC41A1, CHRNA2, PML,
SNAP25, A1CF, ERAP1, LUC7L3, KLF5, VBP1, UNC13D, AP3S1, ANKRD10, SH3PXD2A, PIGA, VWA5A, ZHX3, ST6GALNAC5, CFAP52, NRP1, RIPK1, MSR1, LRPAP1, RMP64, TNIK, PPIL3, SLC47A2, JAK2, AFF3,
AP3M2, TASOR, CNTNAP3B, RPEL1, IL10RA, UFM1, LRRC2, INPP5D, SLC35E1, OLFM4, CCDC140, PDE3A, ARHGEF10, RPE, LRRC55, ZNF814, F3, SEC14L2, C15orf62, ZNF234, ZDHHC15, SIRT5, TSLIG3A, TBR1, QRFPR,
GSTCD, HEPN1, C1QL4, ARPC5, ASCL1, CXCL14, RASL11B, NUDT21, XKR7, GCNA, ATP11C, SOCS5, MAU2, SLC6A9, ACACB, ZMAT4, STBD1, DMAC2L, NBPF3, EDRF1, CCN4, SURF6, RAB27A, CACNA1G, GALNT10,
TBC1D3H, SETX, C8orf33, ITPR3, PDSS1, TBC1D3, TBC1D3C, CDC42EP4, MTFP1, SATB2, MLANA, TBC1D3F, POP4, TNPO1, BASP1, PRSS35, SLC7A6, TBC1D3B, COXFA4L3, LSMEM1, RMND5A, RAP2C, NEK8, BTRC, PGBDF,
DNAJC16, IL1RAP, KCNG3, IFI44L, CYP2B6, RGR, MXI1, TIAM2, TM7SF3, SNX20, GATB, OTOGL, RANBP3L, PDCD7, DENND2A, MLPH, CENPS, FBXW5, ZDHHC21, CLIC2, CRAT, EPM2AIP1, ZFP82, CCDC110, NDC1,
RNF138, F2R, UTP11, KLHDC4, SEPTIN7, PFDN4, COMMD5, FOXF1, NCAM1, CCDC43, ING3, SLC9A2, ATP6V1C2, SLC35A5, SCNN1G, AADACL4, MEFV, HSD3B7, KBTBD7, NRL, CD164, C20orf173, ELF1, RTN4, TRAF6,
SCN4A, DXO, KL, PTGIS, CTCF

Set: hsa-miR-4793-3p
Link: http://www.targetscan.org/cgi-bin/targetscan/vert_70/targetscan.cgi?mirg=hsa-miR-4793-3p
